GO term: regulation of protein sumoylation
Species: Sus scrofa
Database: Gene Ontology annotations
Description: Any process that modulates the frequency, rate or extent of the addition of SUMO groups to a protein.
Identifier: GO:0033233
Synonyms: regulation of sumoylation
Parent terms: is a regulation of protein modification by small protein conjugation or removal
Regulates: regulates protein sumoylation
Child terms with annotated genes: negative regulation of protein sumoylation (6); positive regulation of protein sumoylation (6)
Aspect: biological process
Evidence codes: IEA electronic annotation

Genes annotated directly (1):
- EGR1 (early growth response 1): involved in, IEA

Further genes annotated to more specific terms (11):
- RELA (RELA proto-oncogene, NF-kB subunit)
- FSCB (fibrous sheath CABYR binding protein)
- GNL3L (G protein nucleolar 3 like)
- RWDD3 (RWD domain containing 3)
- PIAS1 (protein inhibitor of activated STAT 1)
- PIAS3 (protein inhibitor of activated STAT 3)
- ARNT (aryl hydrocarbon receptor nuclear translocator)
- MUL1 (mitochondrial E3 ubiquitin protein ligase 1)
- CAPN3 (calpain 3)
- PIAS4 (protein inhibitor of activated STAT 4)
- CTNNB1 (catenin beta 1)
